Organism: Rattus norvegicus
Source: miEAA, GO Annotations indirect mature

microRNAs (3):
- rno-miR-221-3p
- rno-miR-222-3p
- rno-miR-24-3p

microRNA set: post-embryonic animal organ morphogenesis (GO:0048563)
